Chronic interstitial cystitis
Homo sapiens, Enrichr library PheWeb 2019

Set type: genes mapped to variants associated with a trait
Resource: http://pheweb.sph.umich.edu/

Genes (17):
ADRA2C ALKAL2 B4GALNT3 BRINP1 CDH11 COPG2 CRYBA4 CYP27C1 LY96 PRAMEF1 PRMT6 PTPN14 PUS10 RBFOX3 SORCS1 THADA ZNRF2
